# cellular response to leucine starvation

Organism: Homo sapiens
Source: miEAA, miRPathDB GO Biological process mature

microRNAs (4):
hsa-miR-484, hsa-miR-449a, hsa-miR-425-3p, hsa-miR-34c-5p
